Phenotype: abnormal type I vestibular cell
Species: Mus musculus
Database: Mouse Genome Informatics, Mammalian Phenotype annotations of single-gene genotypes
Description: any structural anomaly in the flask-shaped sensory cells of the maculae and cristae of the vestibular labyrinth of the inner ear, which are normally enclosed in calyx endings of afferent neurons; afferent and efferent nerve fibers of the vestibular nerve synapse with them; from the apical end of each cell a bundle of stereocilia and a kinocilium extend into the otolithic membrane of the maculae or the cupula of the cristae
Identifier: MP:0004428
Parent terms: is a abnormal vestibular hair cell morphology

Genes whose perturbation gives this phenotype (4):
- Bdnf (brain derived neurotrophic factor): Bdnf<tm1Jae>/Bdnf<tm1Jae> PMID:8139657
- Cacng2 (calcium channel, voltage-dependent, gamma subunit 2): Cacng2<stg>/Cacng2<stg> PMID:15283975
- Grxcr1 (glutaredoxin, cysteine rich 1): Grxcr1<pi>/Grxcr1<pi> PMID:11276175; Grxcr1<pi-Tg(Eno2-Gabrb3)0370Brll>/Grxcr1<pi-Tg(Eno2-Gabrb3)0370Brll> PMID:15347914
- Ntrk2 (neurotrophic tyrosine kinase, receptor, type 2): Ntrk2<tm1Bbd>/Ntrk2<tm1Kln> PMID:12925599
